# developmental and epileptic encephalopathy 116

Organism: Danio rerio
Source: Alliance of Genome Resources disease annotations
Evidence codes: IEA electronic annotation

A developmental and epileptic encephalopathy characterized by severe developmental delay, seizures, and white matter abnormalities but normal plasma and cerebrospinal fluid biochemistry that has material basis in heterozygous mutation in the GLUL gene on chromosome 1q25.3.

Associated genes (2):
- glula (glutamate-ammonia ligase (glutamine synthase) a): implicated via orthology, IEA based on GLUL (Hsa)
- glulb (glutamate-ammonia ligase (glutamine synthase) b): implicated via orthology, IEA based on GLUL (Hsa)

Identifier: DOID:0070545
Synonyms: DEE116; GLUTAMINE SYNTHETASE STABILIZATION DISORDER
Parent terms: is a autosomal dominant disease; is a developmental and epileptic encephalopathy; is a amino acid metabolic disorder
